Organism: Schizosaccharomyces pombe
Source: PomBase single-locus phenotype annotations (part 3 of 5)

Genes whose perturbation gives this phenotype, continued:
- nst1: nst1delta (deletion, cell growth assay) PMID:37787768
- nta1: nta1delta (deletion, cell growth assay) PMID:37787768
- nth1: nth1delta (deletion, cell growth assay) PMID:37787768
- ntp1: ntp1delta (deletion, cell growth assay) PMID:37787768
- ntu2: ntu2delta (deletion, cell growth assay) PMID:37787768
- nud3: nud3delta (deletion, cell growth assay) PMID:37787768
- num1: num1delta (deletion, cell growth assay) PMID:37787768
- nup131: nup131delta (deletion, cell growth assay) PMID:37787768
- nup155: nup155delta (deletion, cell growth assay) PMID:37787768
- nup37: nup37delta (deletion, cell growth assay) PMID:37787768
- nup60: nup60delta (deletion, cell growth assay) PMID:37787768
- nup61: nup61delta (deletion, cell growth assay) PMID:37787768
- nup82: nup82delta (deletion, cell growth assay) PMID:37787768
- nxt1: nxt1delta (deletion, cell growth assay) PMID:37787768
- nxt3: nxt3delta (deletion, cell growth assay) PMID:37787768
- oaa1: oaa1delta (deletion, cell growth assay) PMID:37787768
- oac1: oac1delta (deletion, cell growth assay) PMID:37787768
- obr1: obr1delta (deletion, cell growth assay) PMID:37787768
- oca3: oca3delta (deletion, cell growth assay) PMID:37787768
- odc1: odc1delta (deletion, cell growth assay) PMID:37787768
- ofd2: ofd2delta (deletion, cell growth assay) PMID:37787768
- oga1: oga1delta (deletion, cell growth assay) PMID:34984977; oga1delta (deletion, cell growth assay) PMID:37787768
- ogm1: ogm1delta (deletion, cell growth assay) PMID:37787768
- omh5: omh5delta (deletion, cell growth assay) PMID:37787768
- opt3: opt3delta (deletion, cell growth assay) PMID:37787768
- opy1: opy1delta (deletion, cell growth assay) PMID:37787768
- ort1: ort1delta (deletion, cell growth assay) PMID:37787768
- osh3: osh3delta (deletion, cell growth assay) PMID:37787768
- osh42: osh42delta (deletion, cell growth assay) PMID:37787768
- osm1 (fumerate reductase): osm1delta (deletion, cell growth assay) PMID:37787768
- osr1: osr1delta (deletion, cell growth assay) PMID:37787768
- osr2: osr2delta (deletion, cell growth assay) PMID:37787768
- oss1: oss1delta (deletion, cell growth assay) PMID:37787768
- otu1: otu1delta (deletion, cell growth assay) PMID:37787768
- otu2: otu2delta (deletion, cell growth assay) PMID:37787768
- oxr1: oxr1delta (deletion, cell growth assay) PMID:37787768
- oxs1: oxs1delta (deletion, cell growth assay) PMID:37787768
- pab1: pab1delta (deletion, cell growth assay) PMID:37787768
- pab2: pab2delta (deletion, cell growth assay) PMID:37787768
- pac2: pac2delta (deletion, cell growth assay) PMID:37787768
- paf1: paf1delta (deletion, cell growth assay) PMID:37787768
- pan2: pan2delta (deletion, cell growth assay) PMID:37787768
- pan5: pan5delta (deletion, cell growth assay) PMID:37787768
- pan6: pan6delta (deletion, cell growth assay) PMID:37787768
- par1: par1delta (deletion, cell viability assay) PMID:34984977
- pcf1: pcf1delta (deletion, cell growth assay) PMID:37787768
- pcf3: pcf3delta (deletion, cell growth assay) PMID:37787768
- pck2: pck2delta (deletion, cell growth assay) PMID:37787768
- pcl1: pcl1delta (deletion, cell growth assay) PMID:37787768
- pcr1: pcr1delta (deletion, cell growth assay) PMID:37787768
- pcs2: pcs2delta (deletion, cell growth assay) PMID:37787768
- pcs60: pcs60delta (deletion, cell growth assay) PMID:37787768
- pdb1: pdb1delta (deletion, cell growth assay) PMID:37787768
- pdc102: pdc102delta (deletion, cell growth assay) PMID:37787768
- pdc201: pdc201delta (deletion, cell growth assay) PMID:37787768
- pdc202: pdc202delta (deletion, cell growth assay) PMID:37787768
- pdh1 (protein pdh1): pdh1delta (deletion, cell growth assay) PMID:37787768
- pdi2: pdi2delta (deletion, cell growth assay) PMID:37787768
- pdi4: pdi4delta (deletion, cell growth assay) PMID:37787768
- pdi5: pdi5delta (deletion, cell growth assay) PMID:37787768
- pdk1: pdk1delta (deletion, cell growth assay) PMID:37787768
- pdp1: pdp1delta (deletion, cell growth assay) PMID:37787768
- pdp2: pdp2delta (deletion, cell growth assay) PMID:37787768
- pdr1: pdr1delta (deletion, cell growth assay) PMID:37787768
- pdr16: pdr16delta (deletion, cell growth assay) PMID:37787768
- pds5 (sister chromatid cohesion factor Pds5): pds5delta (deletion, cell growth assay) PMID:37787768
- pdx1 (pyruvate dehydrogenase Pdx1): pdx1delta (deletion, cell growth assay) PMID:37787768
- pef1: pef1delta (deletion, cell viability assay) PMID:34984977; pef1delta (deletion, cell growth assay) PMID:37787768
- pek1: pek1delta (deletion, cell growth assay) PMID:37787768
- pep7: pep7delta (deletion, cell growth assay) PMID:37787768
- pet801: pet801delta (deletion, cell growth assay) PMID:37787768
- pet802: pet802delta (deletion, cell growth assay) PMID:37787768
- pex11: pex11delta (deletion, cell growth assay) PMID:37787768
- pex7: pex7delta (deletion, cell growth assay) PMID:37787768
- pfa3: pfa3delta (deletion, cell growth assay) PMID:37787768
- pfd2: pfd2delta (deletion, cell growth assay) PMID:37787768
- pfd6: pfd6delta (deletion, cell growth assay) PMID:37787768
- pfk1: pfk1delta (deletion, cell growth assay) PMID:37787768
- pfl3: pfl3delta (deletion, cell growth assay) PMID:37787768
- pfl4: pfl4delta (deletion, cell growth assay) PMID:37787768
- pfl5: pfl5delta (deletion, cell growth assay) PMID:37787768
- pfl6: pfl6delta (deletion, cell growth assay) PMID:37787768
- pfl8: pfl8delta (deletion, cell growth assay) PMID:37787768
- pgc1: pgc1delta (deletion, cell growth assay) PMID:37787768
- pgl1: pgl1delta (deletion, cell growth assay) PMID:37787768
- pgm2: pgm2delta (deletion, cell growth assay) PMID:37787768
- pgp1: pgp1delta (deletion, cell growth assay) PMID:37787768
- pha2: pha2delta (deletion, cell growth assay) PMID:37787768
- phb2: phb2delta (deletion, cell growth assay) PMID:37787768
- pho2: pho2delta (deletion, cell growth assay) PMID:37787768
- pho7: pho7delta (deletion, cell growth assay) PMID:37787768
- pho8: pho8delta (deletion, cell growth assay) PMID:37787768
- pho84: pho84delta (deletion, cell growth assay) PMID:37787768
- pho842: pho842delta (deletion, cell growth assay) PMID:37787768
- pho843 (inorganic phosphate transporter): pho843delta (deletion, cell growth assay) PMID:37787768
- php2: php2delta (deletion, cell growth assay) PMID:37787768
- php5: php5delta (deletion, cell viability assay) PMID:34984977
- pht1: pht1delta (deletion, cell viability assay) PMID:34984977; pht1delta (deletion, cell growth assay) PMID:37787768
- phx1: phx1delta (deletion, cell viability assay) PMID:34984977; phx1delta (deletion, cell growth assay) PMID:37787768
- pib1: pib1delta (deletion, cell growth assay) PMID:37787768
- pib2: pib2delta (deletion, cell growth assay) PMID:34984977; pib2delta (deletion, cell viability assay) PMID:34984977; pib2delta (deletion, cell growth assay) PMID:37787768
- pik3: pik3delta (deletion, cell growth assay) PMID:37787768
- pit1: pit1delta (deletion, cell growth assay) PMID:37787768
- pka1: pka1delta (deletion, cell viability assay) PMID:34984977
- pkl1: pkl1delta (deletion, cell growth assay) PMID:37787768
- pku70: pku70delta (deletion, cell growth assay) PMID:37787768
- pku80: pku80delta (deletion, cell growth assay) PMID:37787768
- plb1: plb1delta (deletion, cell growth assay) PMID:37787768
- plc1: plc1delta (deletion, cell growth assay) PMID:37787768
- pld1: pld1delta (deletion, cell growth assay) PMID:37787768
- plg7: plg7delta (deletion, cell growth assay) PMID:37787768
- plh1: plh1delta (deletion, cell growth assay) PMID:37787768
- plr1: plr1delta (deletion, cell growth assay) PMID:37787768
- pmc1: pmc1delta (deletion, cell growth assay) PMID:37787768
- pmc3: pmc3delta (deletion, cell growth assay) PMID:37787768
- pmk1: pmk1delta (deletion, cell growth assay) PMID:37787768
- pmp31: pmp31delta (deletion, cell growth assay) PMID:37787768
- pms1: pms1delta (deletion, cell growth assay) PMID:37787768
- pnc1: pnc1delta (deletion, cell growth assay) PMID:37787768
- pnk1: pnk1delta (deletion, cell growth assay) PMID:37787768
- pnn1 (putative pinin-like protein ppn1): pnn1delta (deletion, cell growth assay) PMID:37787768
- pob3: pob3delta (deletion, cell growth assay) PMID:37787768
- pof11: pof11delta (deletion, cell growth assay) PMID:37787768
- pof12: pof12delta (deletion, cell growth assay) PMID:37787768
- pof13: pof13delta (deletion, cell growth assay) PMID:37787768
- pof14: pof14delta (deletion, cell growth assay) PMID:37787768
- pof15: pof15delta (deletion, cell growth assay) PMID:37787768
- pof2: pof2delta (deletion, cell growth assay) PMID:37787768
- pof3: pof3delta (deletion, cell growth assay) PMID:37787768
- pof9: pof9delta (deletion, cell growth assay) PMID:37787768
- pol4: pol4delta (deletion, cell growth assay) PMID:37787768
- pom152: pom152delta (deletion, cell growth assay) PMID:37787768
- pom2: pom2delta (deletion, cell growth assay) PMID:37787768
- por1: por1delta (deletion, cell growth assay) PMID:37787768
- pos1: pos1delta (deletion, cell growth assay) PMID:37787768
- poz1 (protein Poz1): poz1delta (deletion, cell growth assay) PMID:37787768
- ppa1: ppa1delta (deletion, cell growth assay) PMID:37787768
- ppb1 (calcium-dependent serine/threonine protein phosphatase calcineurin catalytic subunit Ppb1): ppb1delta (deletion, cell growth assay) PMID:37787768
- pph3: pph3delta (deletion, cell growth assay) PMID:37787768
- ppi1: ppi1delta (deletion, cell growth assay) PMID:37787768
- ppk13: ppk13delta (deletion, cell growth assay) PMID:37787768
- ppk15: ppk15delta (deletion, cell growth assay) PMID:37787768
- ppk16: ppk16delta (deletion, cell growth assay) PMID:34984977
- ppk24: ppk24delta (deletion, cell growth assay) PMID:37787768
- ppk30: ppk30delta (deletion, cell growth assay) PMID:37787768
- ppk31: ppk31delta (deletion, cell growth assay) PMID:37787768
- ppk32: ppk32delta (deletion, cell growth assay) PMID:37787768
- ppk8: ppk8delta (deletion, cell growth assay) PMID:37787768
- ppm1: ppm1delta (deletion, cell growth assay) PMID:37787768
- ppp16: ppp16delta (deletion, cell growth assay) PMID:37787768
- ppr1 (PPR repeat-containing protein Ppr1): ppr1delta (deletion, cell growth assay) PMID:37787768
- ppr2: ppr2delta (deletion, cell growth assay) PMID:37787768
- ppr3: ppr3delta (deletion, cell growth assay) PMID:37787768
- ppr4 (translation regulator Ppr4): ppr4delta (deletion, cell growth assay) PMID:37787768
- ppr5: ppr5delta (deletion, cell growth assay) PMID:37787768
- ppr7: ppr7delta (deletion, cell growth assay) PMID:37787768
- ppr8: ppr8delta (deletion, cell growth assay) PMID:37787768
- pqr1: pqr1delta (deletion, cell growth assay) PMID:37787768
- prf1: prf1delta (deletion, cell growth assay) PMID:37787768
- prl59: prl59+ (wild_type, Overexpression, cell growth assay) PMID:34984977
- prl6: prl6delta (deletion, cell growth assay) PMID:34984977
- prl65: prl65delta (deletion, cell growth assay) PMID:37787768
- prl9: prl9delta (deletion, cell viability assay) PMID:34984977
- prm1: prm1delta (deletion, cell growth assay) PMID:37787768
- pro1: pro1delta (deletion, cell growth assay) PMID:37787768
- prs5 (ribose-phosphate pyrophosphokinase Prs5): prs5delta (deletion, cell growth assay) PMID:37787768
- prt2: prt2delta (deletion, cell growth assay) PMID:37787768
- prw1: prw1delta (deletion, cell growth assay) PMID:37787768
- prz1: prz1delta (deletion, cell growth assay) PMID:37787768
- psd1 (phosphatidylserine decarboxylase Psd1): psd1delta (deletion, cell growth assay) PMID:37787768
- psg1: psg1delta (deletion, cell growth assay) PMID:37787768
- psi1: psi1delta (deletion, cell growth assay) PMID:37787768
- psk1: psk1delta (deletion, cell growth assay) PMID:37787768
- psl1: psl1delta (deletion, cell growth assay) PMID:37787768
- pso2: pso2delta (deletion, cell growth assay) PMID:37787768
- psp3: psp3delta (deletion, cell growth assay) PMID:37787768
- psy2: psy2delta (deletion, cell growth assay) PMID:37787768
- ptc1: ptc1delta (deletion, cell growth assay) PMID:37787768
- ptc2: ptc2delta (deletion, cell growth assay) PMID:37787768
- ptf1: ptf1delta (deletion, cell growth assay) PMID:37787768
- pth1: pth1delta (deletion, cell growth assay) PMID:37787768
- pth2: pth2delta (deletion, cell growth assay) PMID:37787768
- pth3: pth3delta (deletion, cell growth assay) PMID:37787768
- ptl1: ptl1delta (deletion, cell growth assay) PMID:37787768
- ptl2: ptl2delta (deletion, cell growth assay) PMID:37787768
- ptl3: ptl3delta (deletion, cell growth assay) PMID:37787768
- ptn1: ptn1delta (deletion, cell growth assay) PMID:37787768
- ptp4 (phosphatidate cytidylyltransferase Ptp4): ptp4delta (deletion, cell growth assay) PMID:37787768
- ptr2: ptr2delta (deletion, cell growth assay) PMID:37787768
- pub2: pub2delta (deletion, cell growth assay) PMID:37787768
- puc1: puc1delta (deletion, cell growth assay) PMID:37787768
- puf1: puf1delta (deletion, cell growth assay) PMID:37787768
- puf2: puf2delta (deletion, cell growth assay) PMID:37787768
- puf5: puf5delta (deletion, cell growth assay) PMID:37787768
- pun1: pun1delta (deletion, cell growth assay) PMID:37787768
- pus1: pus1delta (deletion, cell growth assay) PMID:37787768
- pus3: pus3delta (deletion, cell growth assay) PMID:37787768
- pus7: pus7delta (deletion, cell growth assay) PMID:37787768
- pus9: pus9delta (deletion, cell growth assay) PMID:37787768
- put2: put2delta (deletion, cell growth assay) PMID:37787768
- put4: put4delta (deletion, cell growth assay) PMID:37787768
- pxa1: pxa1delta (deletion, cell growth assay) PMID:37787768
- pxp2: pxp2delta (deletion, cell growth assay) PMID:37787768
- pyp1: pyp1delta (deletion, cell growth assay) PMID:37787768
- qcr2: qcr2delta (deletion, cell growth assay) PMID:37787768
- qcr9: qcr9delta (deletion, cell growth assay) PMID:37787768
- qtr1: qtr1delta (deletion, cell growth assay) PMID:37787768
- rad2: rad2delta (deletion, cell growth assay) PMID:37787768
- rad24: rad24delta (deletion, cell growth assay) PMID:37787768
- rad25 (14-3-3 protein Rad25): rad25delta (deletion, cell growth assay) PMID:37787768
- rad31 (E1 ubiquitin-activating protein Rad31): rad31delta (deletion, cell growth assay) PMID:37787768
- rad51: rad51delta (deletion, cell growth assay) PMID:37787768
- rad54: rad54delta (deletion, cell growth assay) PMID:37787768
- rad57: rad57delta (deletion, cell growth assay) PMID:37787768
- rbd4: rbd4delta (deletion, cell growth assay) PMID:37787768
- rbm17 (G-patch type RNA-binding protein): rbm17delta (deletion, cell growth assay) PMID:37787768
- rbm8: rbm8delta (deletion, cell growth assay) PMID:37787768
- rcd1: rcd1delta (deletion, cell growth assay) PMID:37787768
- rcf1: rcf1delta (deletion, cell growth assay) PMID:37787768
- rcr1: rcr1delta (deletion, cell growth assay) PMID:37787768
- rdi1: rdi1delta (deletion, cell growth assay) PMID:37787768
- rdl2: rdl2delta (deletion, cell growth assay) PMID:37787768
- rdp1: rdp1delta (deletion, cell growth assay) PMID:37787768
- reb1 (RNA polymerase I transcription termination factor/ RNA polymerase II transcription factor Reb1): reb1delta (deletion, cell growth assay) PMID:37787768
- rec14: rec14delta (deletion, cell growth assay) PMID:37787768
- rec15: rec15delta (deletion, cell growth assay) PMID:37787768
- rei1: rei1delta (deletion, cell growth assay) PMID:37787768
- rev3: rev3delta (deletion, cell growth assay) PMID:37787768
- rex1: rex1delta (deletion, cell growth assay) PMID:37787768
- rga3: rga3delta (deletion, cell growth assay) PMID:37787768
- rga4: rga4delta (deletion, cell growth assay) PMID:37787768
- rga9: rga9delta (deletion, cell growth assay) PMID:37787768
- rgf1: rgf1delta (deletion, cell growth assay) PMID:37787768
- rgf2: rgf2delta (deletion, cell growth assay) PMID:37787768
- rgp1: rgp1delta (deletion, cell growth assay) PMID:37787768
- rho2: rho2delta (deletion, cell growth assay) PMID:37787768
- rho5: rho5delta (deletion, cell growth assay) PMID:37787768
- rhp26: rhp26delta (deletion, cell growth assay) PMID:37787768
- rhp41: rhp41delta (deletion, cell growth assay) PMID:37787768
- rhs1: rhs1delta (deletion, cell growth assay) PMID:37787768
- rid1 (GTPase-binding protein Rid1): rid1delta (deletion, cell growth assay) PMID:37787768
- rik1: rik1delta (deletion, cell growth assay) PMID:37787768
- rit1: rit1delta (deletion, cell growth assay) PMID:37787768
- rkr1: rkr1delta (deletion, cell growth assay) PMID:37787768
- rlc1: rlc1delta (deletion, cell growth assay) PMID:37787768
- rlp1: rlp1delta (deletion, cell growth assay) PMID:37787768
- rmn1: rmn1delta (deletion, cell growth assay) PMID:37787768
- rmr1 (meiotic recombination protein): rmr1delta (deletion, cell growth assay) PMID:37787768
- rmt2: rmt2delta (deletion, cell growth assay) PMID:37787768
- rmt3: rmt3delta (deletion, cell growth assay) PMID:37787768
- rnf10: rnf10delta (deletion, cell growth assay) PMID:37787768
- rnf13: rnf13delta (deletion, cell growth assay) PMID:37787768
- rnh201: rnh201delta (deletion, cell growth assay) PMID:37787768
- rnh202 (ribonuclease H2 complex subunit): rnh202delta (deletion, cell growth assay) PMID:37787768
- rnh203: rnh203delta (deletion, cell growth assay) PMID:37787768
- rns1: rns1delta (deletion, cell growth assay) PMID:37787768
- rod1: rod1delta (deletion, cell growth assay) PMID:37787768
- rox3: rox3delta (deletion, cell growth assay) PMID:37787768
- rpa12: rpa12delta (deletion, cell growth assay) PMID:37787768
- rpb9: rpb9delta (deletion, cell growth assay) PMID:37787768
- rpl1002: rpl1002delta (deletion, cell growth assay) PMID:37787768
- rpl1101: rpl1101delta (deletion, cell growth assay) PMID:37787768
- rpl1201: rpl1201delta (deletion, cell growth assay) PMID:37787768
- rpl15: rpl15delta (deletion, cell growth assay) PMID:37787768
- rpl1601 (60S ribosomal protein uL13): rpl1601delta (deletion, cell growth assay) PMID:37787768
- rpl1602: rpl1602delta (deletion, cell growth assay) PMID:37787768
- rpl1603: rpl1603delta (deletion, cell growth assay) PMID:37787768
- rpl1702: rpl1702delta (deletion, cell growth assay) PMID:37787768
- rpl1801: rpl1801delta (deletion, cell growth assay) PMID:37787768
- rpl1902: rpl1902delta (deletion, cell growth assay) PMID:37787768
- rpl2102 (60S ribosomal protein eL21): rpl2102delta (deletion, cell growth assay) PMID:37787768
- rpl2301: rpl2301delta (deletion, cell growth assay) PMID:37787768
- rpl2401: rpl2401delta (deletion, cell growth assay) PMID:37787768
- rpl2702: rpl2702delta (deletion, cell growth assay) PMID:37787768
- rpl2801: rpl2801delta (deletion, cell growth assay) PMID:37787768
- rpl2802: rpl2802delta (deletion, cell growth assay) PMID:37787768
- rpl302: rpl302delta (deletion, cell growth assay) PMID:37787768
- rpl3202: rpl3202delta (deletion, cell viability assay) PMID:34984977
- rpl3402: rpl3402delta (deletion, cell growth assay) PMID:37787768
- rpl3601: rpl3601delta (deletion, cell growth assay) PMID:37787768
- rpl3602: rpl3602delta (deletion, cell growth assay) PMID:37787768
- rpl3702: rpl3702delta (deletion, cell growth assay) PMID:37787768
- rpl3703: rpl3703delta (deletion, cell growth assay) PMID:37787768
- rpl4102 (60S ribosomal protein eL41): rpl4102delta (deletion, cell growth assay) PMID:37787768
- rpl4302: rpl4302delta (deletion, cell growth assay) PMID:37787768
- rpl501: rpl501delta (deletion, cell growth assay) PMID:37787768
- rpl6: rpl6delta (deletion, cell growth assay) PMID:37787768
- rpl702: rpl702delta (deletion, cell growth assay) PMID:37787768
- rpm2: rpm2delta (deletion, cell growth assay) PMID:37787768
- rpn10: rpn10delta (deletion, cell growth assay) PMID:37787768
- rpn1302: rpn1302delta (deletion, cell growth assay) PMID:37787768
- rpn502: rpn502delta (deletion, cell growth assay) PMID:37787768
- rpp101: rpp101delta (deletion, cell growth assay) PMID:37787768
- rpp102: rpp102delta (deletion, cell growth assay) PMID:37787768
- rpp103: rpp103delta (deletion, cell growth assay) PMID:37787768
- rpp202 (ribosomal protein P2): rpp202delta (deletion, cell growth assay) PMID:37787768
- rpp203: rpp203delta (deletion, cell growth assay) PMID:37787768
- rps001: rps001delta (deletion, cell growth assay) PMID:37787768
- rps1001: rps1001delta (deletion, cell growth assay) PMID:37787768
- rps1002: rps1002delta (deletion, cell growth assay) PMID:37787768
- rps1101: rps1101delta (deletion, cell growth assay) PMID:37787768
- rps1201: rps1201delta (deletion, cell growth assay) PMID:37787768
- rps1202 (40S ribosomal protein eS12): rps1202delta (deletion, cell growth assay) PMID:37787768
- rps1501: rps1501delta (deletion, cell growth assay) PMID:37787768
- rps1502: rps1502delta (deletion, cell viability assay) PMID:34984977; rps1502delta (deletion, cell growth assay) PMID:37787768
- rps1701: rps1701delta (deletion, cell growth assay) PMID:37787768
- rps1801: rps1801delta (deletion, cell growth assay) PMID:37787768
- rps2201: rps2201delta (deletion, cell growth assay) PMID:37787768
- rps23: rps23delta (deletion, cell growth assay) PMID:37787768
- rps2302: rps2302delta (deletion, cell growth assay) PMID:37787768
- rps3001: rps3001delta (deletion, cell growth assay) PMID:37787768
- rps3002: rps3002delta (deletion, cell growth assay) PMID:37787768
- rps401 (40S ribosomal protein eS4): rps401delta (deletion, cell growth assay) PMID:37787768
- rps402: rps402delta (deletion, cell growth assay) PMID:37787768
- rps403: rps403delta (deletion, cell growth assay) PMID:37787768
- rps502 (40S ribosomal protein uS7): rps502delta (deletion, cell growth assay) PMID:37787768
- rps801: rps801delta (deletion, cell growth assay) PMID:37787768
- rps902: rps902delta (deletion, cell growth assay) PMID:37787768
- rpt6: rpt6delta (deletion, cell growth assay) PMID:37787768
- rqc2: rqc2delta (deletion, cell growth assay) PMID:37787768
- rqt2: rqt2delta (deletion, cell growth assay) PMID:37787768
- rrf1: rrf1delta (deletion, cell growth assay) PMID:37787768
- rrp17: rrp17delta (deletion, cell growth assay) PMID:37787768
- rrp2: rrp2delta (deletion, cell growth assay) PMID:37787768
- rsc1: rsc1delta (deletion, cell growth assay) PMID:37787768
- rsc4 (RSC complex bromodomain subunit Rsc4): rsc4delta (deletion, cell growth assay) PMID:37787768
- rsc58: rsc58delta (deletion, cell growth assay) PMID:37787768
- rsm1: rsm1delta (deletion, cell growth assay) PMID:37787768
- rsv1: rsv1delta (deletion, cell growth assay) PMID:37787768
- rsv2: rsv2delta (deletion, cell viability assay) PMID:34984977
- rtc3: rtc3delta (deletion, cell growth assay) PMID:37787768
- rtf1: rtf1delta (deletion, cell growth assay) PMID:37787768
- rti1: rti1delta (deletion, cell growth assay) PMID:37787768
- rtr1: rtr1delta (deletion, cell growth assay) PMID:37787768
- rtt109 (histone lysine acetyltransferase Rtt109): rtt109delta (deletion, cell growth assay) PMID:37787768
- rum1: rum1delta (deletion, cell growth assay) PMID:37787768
- ryh1: ryh1delta (deletion, cell growth assay) PMID:37787768
- saf1: saf1delta (deletion, cell growth assay) PMID:37787768
- saf4: saf4delta (deletion, cell growth assay) PMID:37787768
- saw1: saw1delta (deletion, cell growth assay) PMID:37787768
- scn3: scn3delta (deletion, cell growth assay) PMID:37787768
- scp1: scp1delta (deletion, cell growth assay) PMID:37787768
- scs2: scs2delta (deletion, cell growth assay) PMID:37787768
- sdd3: sdd3delta (deletion, cell growth assay) PMID:37787768
- sde2: sde2delta (deletion, cell growth assay) PMID:37787768
- sdg1: sdg1delta (deletion, cell growth assay) PMID:37787768
- sdh1: sdh1delta (deletion, cell growth assay) PMID:37787768
- sdh2: sdh2delta (deletion, cell growth assay) PMID:37787768
- sdh3: sdh3delta (deletion, cell growth assay) PMID:37787768
- sdh8: sdh8delta (deletion, cell growth assay) PMID:37787768
- sds23: sds23delta (deletion, cell growth assay) PMID:37787768
- sdu1: sdu1delta (deletion, cell growth assay) PMID:37787768
- sea3: sea3delta (deletion, cell growth assay) PMID:37787768
- sec2302: sec2302delta (deletion, cell growth assay) PMID:37787768
- sec63 (translocation subcomplex subunit Sec63): sec63delta (deletion, cell growth assay) PMID:37787768
- sec71: sec71delta (deletion, cell growth assay) PMID:37787768
- seh1: seh1delta (deletion, cell growth assay) PMID:37787768
- sei1: sei1delta (deletion, cell growth assay) PMID:37787768
- sen1: sen1delta (deletion, cell growth assay) PMID:37787768
- sep1: sep1delta (deletion, cell growth assay) PMID:37787768
- ser1: ser1delta (deletion, cell growth assay) PMID:37787768
- set10: set10delta (deletion, cell growth assay) PMID:37787768
- set11: set11delta (deletion, cell growth assay) PMID:37787768
- set13: set13delta (deletion, cell growth assay) PMID:37787768
- set5: set5delta (deletion, cell growth assay) PMID:37787768
- set6: set6delta (deletion, cell growth assay) PMID:37787768
- set7: set7delta (deletion, cell growth assay) PMID:37787768
- set9: set9delta (deletion, cell growth assay) PMID:37787768
- sey1: sey1delta (deletion, cell growth assay) PMID:37787768
- sfk1: sfk1delta (deletion, cell growth assay) PMID:37787768
- sfp47: sfp47delta (deletion, cell growth assay) PMID:37787768
- sft2: sft2delta (deletion, cell growth assay) PMID:37787768
- sgf29: sgf29delta (deletion, cell growth assay) PMID:37787768
- sgf73: sgf73delta (deletion, cell growth assay) PMID:37787768
- sgo2: sgo2delta (deletion, cell growth assay) PMID:37787768
- sgp1: sgp1delta (deletion, cell growth assay) PMID:37787768

Phenotype: resistance to egtazic acid
An increased chemical resistance phenotype observed in the vegetative growth phase of the life cycle in which cells grow in the presence of a higher concentration of egtazic acid than normal.
Identifier: FYPO:0009038
Synonyms: resistance to egtazic acid during vegetative growth; resistant to egtazic acid
Parent terms: is a increased resistance to chemical during vegetative growth
